tritocerebrum
Homo sapiens, Harmonizome dataset TISSUES Text-mining Tissue Protein Expression Evidence Scores

The third set of fused ganglia composing the insect brain. (BRENDA Tissue and Enzyme Source Ontology, BTO_0003869)

Set type: tissue
Association: protein-tissue associations from automated text-mining of biomedical literature
Measurement: association by text-mining

Genes (36):
- CMC2 (C-X9-C motif containing 2)
- CLOCK (clock circadian regulator)
- NPS (neuropeptide S)
- SELENOK (selenoprotein K)
- CCL15 (C-C motif chemokine ligand 15)
- GALP (galanin like peptide)
- TUBA1A (tubulin alpha 1a)
- LGALS4 (galectin 4)
- GBX2 (gastrulation brain homeobox 2)
- TIMELESS (timeless circadian regulator)
- SOX1 (SRY-box transcription factor 1)
- EMX2 (empty spiracles homeobox 2)
- CCK (cholecystokinin)
- WARS1 (tryptophanyl-tRNA synthetase 1)
- MNX1 (motor neuron and pancreas homeobox 1)
- PPY (pancreatic polypeptide)
- MYBPC1 (myosin binding protein C1)
- TH (tyrosine hydroxylase)
- GAST (gastrin)
- PAX8 (paired box 8)
- OTX2 (orthodenticle homeobox 2)
- FMR1 (fragile X messenger ribonucleoprotein 1)
- PAX5 (paired box 5)
- GAL (galanin and GMAP prepropeptide)
- FGF8 (fibroblast growth factor 8)
- MECOM (MDS1 and EVI1 complex locus)
- KLF10 (KLF transcription factor 10)
- CHAT (choline O-acetyltransferase)
- HSD11B2 (hydroxysteroid 11-beta dehydrogenase 2)
- SERPINF2 (serpin family F member 2)
- PPBP (pro-platelet basic protein)
- PAX2 (paired box 2)
- MME (membrane metalloendopeptidase)
- GRIA1 (glutamate ionotropic receptor AMPA type subunit 1)
- PENK (proenkephalin)
- AKR1B1 (aldo-keto reductase family 1 member B)
